# autosomal recessive intellectual developmental disorder

Organism: Homo sapiens
Source: Alliance of Genome Resources disease annotations
Evidence codes: IAGP association of genotype and phenotype; IEA electronic annotation

A intellectual disability characterized by an autosomal recessive inheritance pattern.

Associated genes (8):
- CNTNAP1 (contactin associated protein 1): implicated via orthology, IEA based on Nrx-IV (Dme)
- CNTNAP2 (contactin associated protein 2): implicated via orthology, IEA based on Nrx-IV (Dme)
- CNTNAP3 (contactin associated protein family member 3): implicated via orthology, IEA based on Nrx-IV (Dme)
- CNTNAP3B (contactin associated protein family member 3B): implicated via orthology, IEA based on Nrx-IV (Dme)
- CNTNAP4 (contactin associated protein family member 4): implicated via orthology, IEA based on Nrx-IV (Dme)
- CNTNAP5 (contactin associated protein family member 5): implicated via orthology, IEA based on Nrx-IV (Dme)
- CRBN (cereblon): implicated via orthology, IEA based on Crbn (Mmu), ohgt (Dme)
- ZC3H14 (zinc finger CCCH-type containing 14): implicated via orthology, IEA based on Nab2 (Dme)

Associated genes: implicated, IAGP (8):
- ASCC3 (activating signal cointegrator 1 complex subunit 3)
- CASP2 (caspase 2)
- PGAP1 (post-GPI attachment to proteins inositol deacylase 1)
- PIGG (phosphatidylinositol glycan anchor biosynthesis class G (EMM blood group))
- PUS3 (pseudouridine synthase 3)
- SGSM3 (small G protein signaling modulator 3)
- TPR (translocated promoter region, nuclear basket protein)
- WDR11 (WD repeat domain 11)

Further genes annotated to more specific terms (103):
ADAT3, ALKBH8, ANK3, APC2, ATP9A, CACNA2D2, CAMK2A, CC2D1A, CDK10, CEP104, CRADD, EDC3, EEF1D, EEFSEC, EIF3F, EIPR1, ELFN1, ELP2, EPG5, FAM177A1, FBXO31, FERRY3, FLVCR1, FMN2, FSD1L,
GEMIN4, GEMIN5, GON4L, GPT2, GRIA1, GRIK2, GRIN1, GTF3C3, HERC2, HNMT, IMPA1, INPP4A, INTS11, JKAMP, KCNMA1, KDM5B, KICS2, KPTN, LINGO1, LINS1, LMAN2L, LSM1, MAN1B1, MBOAT7, MED23,
METTL23, METTL5, NAA20, NAV3, NDST1, NSUN2, NSUN6, PAN2, PGAP2, PGAP3, PGBD5, PIDD1, PIGC, PIGO, PIGV, PIGW, PIGY, PRSS12, PSMC1, PUS7, RBL2, RBSN, RPS6KC1, RSRC1, RUSC2,
SARS1, SLC1A4, SLC6A17, SNX27, SPOUT1, ST3GAL3, TAF13, TAF2, TBCD, TBCK, TECR, TIAM1, TIAM2, TMX2, TNIK, TRAPPC12, TRAPPC6A, TRAPPC6B, TRAPPC9, TRMT1, TTI2, TUSC3, UFC1, UNC13A, VARS1,
WARS2, WASHC4, ZBTB11

Identifier: DOID:0060308
Synonyms: autosomal recessive mental retardation; autosomal recessive non-syndromic intellectual disability; autosomal recessive non-syndromic mental retardation
Parent terms: is a autosomal recessive disease; is a intellectual disability
Child terms with annotated genes: neurodevelopmental disorder with microcephaly, absent speech, and hypotonia (1); neurodevelopmental disorder with seizures and impaired intellectual and language development (1); neurodevelopmental disorder with parkinsonism or other movement abnormalities (1); Damseh-Danson neurodevelopmental disorder (1); neurodevelopmental disorder with microcephaly, epilepsy, and brain atrophy (2); infantile hypotonia with psychomotor retardation and characteristic facies-3 (1); autosomal recessive intellectual developmental disorder 82 (1); autosomal recessive intellectual developmental disorder 83 (1); Brunet-Wagner neurodevelopmental syndrome (1); Kariminejad neurodevelopmental syndrome (1); neurodevelopmental disorder with hypotonia, epilepsy, and absent speech (1); neurodevelopmental disorder with spasticity and poor growth (1); early onset progressive encephalopathy with brain atrophy and thin corpus callosum (1); hyperphosphatasia with impaired intellectual development syndrome (6); neurodevelopmental disorder with cerebellar atrophy and motor dysfunction (1); neurodevelopmental disorder with language delay and seizures (2); spastic tetraplegia, thin corpus callosum, and progressive microcephaly (1); neurodevelopmental disorder with spastic paraplegia and microcephaly (1); neurodevelopmental disorder with seizures, hypotonia, and variable spasticity (1); neurodevelopmental disorder with spasticity, thin corpus callosum, and decreased brain white matter (1); developmental delay with variable cardiac and renal congenital anomalies and dysmorphic facies (1); Al Kaissi syndrome (1); autosomal recessive neurodevelopmental disorder with or without hyperkinetic movements and seizures (1); cerebellar atrophy, developmental delay, and seizures (1); cerebellar atrophy with seizures and variable developmental delay (1); early-onset progressive encephalopathy with brain atrophy and spasticity (1); mitochondrial neurodevelopmental disorder with abnormal movements and lactic acidosis, with or without seizures (1); neurodevelopmental disorder with microcephaly, ataxia, and seizures (1); neurodevelopmental disorder with microcephaly, seizures, and cortical atrophy (1); Dursun-Ozgul neurodevelopmental syndrome (1); FICUS syndrome (1); Li-Takada-Miyake syndrome (1); neurodevelopmental disorder with dysmorphic facies, brain anomalies, and seizures (1); neurodevelopmental disorder with growth impairment, quadriparesis, and poor or absent speech (1); neurodevelopmental disorder with poor growth, seizures, and brain abnormalities (1); neurodevelopmental disorder with poor or absent speech, dysmorphic facies, and behavioral abnormalities (1); neurodevelopmental disorder with progressive spasticity and brain abnormalities (1); neurodevelopmental disorder with seizures, spastic tetraparesis, and vision impairment (1); neurodevelopmental disorder with thin corpus callosum, hypotonia, and absent language (1); neurodevelopmental disorder with white matter abnormalities and gait disturbance (1); neurodevelopmental disorder with microcephaly, cortical malformations, and spasticity (1); autosomal recessive intellectual developmental disorder 61 (1); autosomal recessive intellectual developmental disorder 72 (1); Rafiq syndrome (1); autosomal recessive intellectual developmental disorder 13 (1); neurodevelopmental disorder with brain abnormalities, poor growth, and dysmorphic facies (1); autosomal recessive intellectual developmental disorder 1 (1); autosomal recessive intellectual developmental disorder 2 (1); autosomal recessive intellectual developmental disorder 3 (1); autosomal recessive intellectual developmental disorder 12 (1); autosomal recessive intellectual developmental disorder 5 (1); autosomal recessive intellectual developmental disorder 6 (1); autosomal recessive intellectual developmental disorder 7 (1); autosomal recessive intellectual developmental disorder 14 (1); autosomal recessive intellectual developmental disorder 18 (1); autosomal recessive intellectual developmental disorder 27 (1); autosomal recessive intellectual developmental disorder 34 (1); autosomal recessive intellectual developmental disorder 37 (1); autosomal recessive intellectual developmental disorder 38 (1); autosomal recessive intellectual developmental disorder 39 (1)
